Organism: Rattus norvegicus
Source: Gene Ontology annotations
Aspect: biological process
Evidence codes: ISO sequence orthology

Genes annotated directly (4):
- Tspan32 (tetraspanin 32): acts upstream of or within, ISO
- Il10 (interleukin 10): acts upstream of or within, ISO
- Cd37 (CD37 molecule): acts upstream of or within, ISO
- Havcr2 (hepatitis A virus cellular receptor 2): involved in, ISO

GO term: negative regulation of myeloid dendritic cell activation
Any process that stops, prevents, or reduces the frequency, rate or extent of myeloid dendritic cell activation.
Identifier: GO:0030886
Synonyms: down regulation of myeloid dendritic cell activation; down-regulation of myeloid dendritic cell activation; downregulation of myeloid dendritic cell activation
Parent terms: is a negative regulation of leukocyte activation; is a regulation of myeloid dendritic cell activation
Regulates: negatively regulates myeloid dendritic cell activation
